Organism: Saccharomyces cerevisiae
Source: YeastEnrichr library GO Biological Process 2018
Set type: genes annotated to a Gene Ontology biological process

Genes (11):
BUD14 BUD6 DMA1 DMA2 GIC2 HOF1 KEL1 KEL2 PFY1 RHO3 RHO4

Set: regulation of formin-nucleated actin cable assembly (GO:0090337)
